Disease: Chlamydia trachomatis infection
Species: Homo sapiens
Database: DisGeNET, all sources
UMLS: C0518948
Class: Disease or Syndrome

Score below 0.1, mostly text-mined (36):
IFNG, TNF, CXCL8, IL10, FURIN, MIR155, MICA, CD14, CD28, CSF2, CYP1A1, ATN1, EPHA3, IFNB1, IL6, KLRC2, MBL2, MMP9, MYC, PDGFRB, SOD2, SULT2A1, TLR2, TLR4, ZAP70,
ABI1, WASF2, NOD1, CXCL13, TLR9, FBXW7, NLRP3, CGAS, STING1, MIR184, MIR147B
